AIM2 inflammasome complex assembly
Macaca mulatta, Gene Ontology annotations

The aggregation, arrangement and bonding together of a set of components to form the AIM2 inflammasome complex.

Identifier: GO:0140970
Parent terms: is a protein-containing complex assembly
Aspect: biological process
Evidence codes: IEA electronic annotation

Genes annotated directly (1):
- AIM2 (absent in melanoma 2): involved in, IEA
